Organism: Homo sapiens
Source: miEAA, miRTarBase mature

microRNAs (1):
hsa-miR-142-3p

microRNA set: KRTAP4-5
